# postdeirid sensillum

Organism: Caenorhabditis elegans
Source: WormBase anatomy annotations
Further genes annotated only to more specific terms: 447

posterior deirid sensillum. contains dopamine.

Genes expressed here (1):
- ari-1.1 (E3 ubiquitin-protein ligase ari-1.1): partial, WBPaper00027075

Identifier: WBbt:0005471
Parent terms: is a deirid sensillum
Child terms with annotated genes: postdeirid sensillum left (447); postdeirid sensillum right (78)
